Organism: Mus musculus
Source: miEAA, GO Annotations indirect mature

microRNAs (30):
- mmu-miR-511-3p
- mmu-miR-297a-5p
- mmu-miR-467f
- mmu-miR-764-3p
- mmu-miR-466i-5p
- mmu-miR-466a-3p
- mmu-miR-466a-5p
- mmu-miR-329-3p
- mmu-miR-362-3p
- mmu-miR-466d-5p
- mmu-miR-297b-3p
- mmu-miR-466p-5p
- mmu-miR-136-5p
- mmu-miR-466e-3p
- mmu-miR-466k
- mmu-miR-669n
- mmu-miR-1843a-5p
- mmu-miR-467g
- mmu-miR-669f-3p
- mmu-miR-466d-3p
- mmu-miR-129-5p
- mmu-miR-297c-5p
- mmu-miR-592-5p
- mmu-miR-466i-3p
- mmu-miR-1187
- mmu-miR-1198-5p
- mmu-miR-297b-5p
- mmu-miR-758-3p
- mmu-miR-466e-5p
- mmu-miR-466l-5p

microRNA set: negative regulation of filopodium assembly (GO:0051490)
